in utero embryonic development
Macaca mulatta, Gene Ontology annotations

The process whose specific outcome is the progression of the embryo in the uterus over time, from formation of the zygote in the oviduct, to birth. An example of this process is found in Mus musculus.

Identifier: GO:0001701
Parent terms: is a chordate embryonic development
Child terms with annotated genes: blastocyst development (10); embryonic placenta development (16)
Aspect: biological process
Evidence codes: IEA electronic annotation; ISS sequence or structural similarity

Genes annotated directly (1):
- FLCN (folliculin): involved in, ISS

Genes annotated directly: involved in, IEA (17):
CHRD, ATF2, ARNT2, CHD7, TAF10, NBN, HDAC3, SRF, NRBP1, FOXF1, ADAM10, CUL4A, IGF2, HINFP, BAP1, PTPRR, VPS54

Further genes annotated to more specific terms (23):
ASCL2, BMP7, CNOT1, CNOT2, CNOT3, E2F7, E2F8, FURIN, GCM1, GGNBP2, HAND1, HES1, HEY2, HORMAD1, PKD1, PLK4, RBPJ, SOX15, TFAP2C, TFEB, TMED2, ZP3, ZPR1
